Organism: Homo sapiens
Source: Harmonizome dataset DepMap CRISPR Gene Dependency
Set type: cell line
Association: gene-cell line associations by sensitivity of cell line to gene knockdown
Measurement: relative cell proliferation

Genes (369):
OR52E6, OR8H1, OR8U1, OR2A2, OR11A1, OR51E1, OR5M1, OR52D1, OR5A2, OR10AG1, OR10K2, OR6C70, KRTAP5-6, OR6K3, OR5H14, PLN, OR8K1, SLN, OR6X1, OR6C3, OR4A16, OR10Q1, OR4C11, OR10H2, OR10T2,
OR4P4, OR6B1, OR6C74, OR52I1, ANKRD45, CPNE8, ZNFX1, RHOXF2, OR4D1, SWI5, OR7E24, NUTM2F, OR5P3, OR8S1, OR5I1, OR2T5, CNGA1, OR2Z1, IFNA1, OR1L1, RBM44, SPAG16, UGT1A10, MDGA2, OR5J2,
FBXW10B, OR5M10, LRRN1, CD300E, TAS2R30, OR4F6, OR52W1, OR4C15, CFAP107, WFDC10A, OR13C3, GABRG3, PLS3, AIDA, PRAMEF14, OR8G5, TRIM49D1, GKAP1, ZNF415, OR6N2, H4C8, OR6Y1, CD48, ACSL4, BSPH1,
OR2H1, POTEF, ACTR3C, APBB1, MARCHF3, ARFGAP3, OR5H2, ADAM23, PRAMEF11, TRDN, PITPNC1, EFHD2, PCDHB14, DEFB113, RAPGEF2, OR8B12, OPRM1, GPALPP1, BCO2, ECI2, OR9I1, PSG2, DEFB121, OR2M3, OR10A7,
GCNA, OR51V1, ZNF705G, KLHL31, OR4C3, ZC3H14, ZNF587, OR2C3, OR5M11, THAP2, MTNAP1, OR1M1, ZNF790, ENPP4, OR52L1, NUDT10, NXPE4, LPAR6, DNAJB7, OR4B1, AWAT1, OR7G1, OR11H6, S100A9, BMP5,
OR10K1, PIERCE2, OR10R2, OR5H15, DYNC2LI1, DRD3, CEP295NL, OR2W1, ZNF554, SEPTIN6, FMO3, MME, PSG4, POSTN, ZNF417, OR51I2, ZNF714, ZNF195, ACE2, DUS4L, CLCNKB, CD38, TMCO2, SMAGP, SEPTIN10,
MCOLN3, MX1, HSDL2, CD52, OR6V1, RNF39, SPINT4, CYTH1, CCDC169, DRC9, ZNF669, OR13C4, FBXO25, GPR22, SVIP, OR10G4, NPTN, ZMAT3, TASL, ZNF25, OR10H5, PRDX1, HLA-DRA, OR56A1, DYNLL2,
LRRIQ1, SLC46A3, NCF1, RBFOX1, ETFRF1, PTPN20, CEACAM5, XCL2, IFI16, MPPED2, ZNF844, ANGPT2, CSNK1G2, CFAP47, USP1, HSPA13, ORM1, FGFR1, PCDHA12, RANBP17, ARAP2, CFC1B, PRAMEF2, GOLGA6D, CASP1,
SEPTIN14, BRMS1L, OR2T8, RNF24, GMFB, CRISP3, TRIQK, RALB, KRT39, C11orf65, PHGR1, CYP2C9, SCRG1, OR2G3, SLC9C1, C18orf54, OR10A4, LCE2D, TAP2, PRAMEF20, ZNF433, KRT23, BCAP29, IRAK4, OR6A2,
TXNDC16, STEAP2, ZDHHC11, SEC22A, OR5K3, ZNF816, SCG2, FUT3, LGALS7B, PPP3CB, ZNF709, SPINK9, OR6C75, KLHL13, CISD1, RNF148, PCDHGA6, UBE2U, MT1G, ERO1A, RGL1, ZBED11, SERPINB13, OR10C1, MXD1,
OR5W2, OR52E2, CAB39, OGFRL1, KCTD4, OR52E8, NLK, ZSCAN23, IFTAP, GRID2, NAP1L4, DAPL1, CACNA2D1, NR3C2, CC2D2B, CCNT2, SMIM21, ARMS2, MAP9, ADGRL4, CYP4Z1, GNG7, OR10Z1, SMAD9, RGS2,
ADAP2, DCANP1, IL23R, HLA-DMB, HDX, DLX3, GOLGA8N, POU4F3, CEP19, MRGPRX4, WHR1, CA13, OSGIN1, CYP2F1, OR6C4, ZNF555, TMEM87A, CCNE2, OR10W1, UBE2D1, RASD2, IFT56, ZNF679, CTSC, GNG5,
NHLRC3, OR5B3, ZNF613, SIRAL1, OR2B2, ADCY10, CDC14A, ZNF675, PSG3, DPF1, ZNF26, L1TD1, PHLDB2, CHCHD7, LYSMD2, OR7G3, DHRS7B, BPIFA3, OR4K17, RSPH3, KCNK16, IL1A, APOBEC3C, CLEC18A, MGAT4D,
TNFAIP8, CCL3L3, ANGPT1, ZDHHC15, SAA4, MTRF1, CLC, RGS7, CLMB, CRTC1, SPATA22, ULK4, TAS2R19, CACNG6, TNFSF4, SGCD, TGFB2, LRRC63, DCAF4L2, OR8D4, NTHL1, ATP2C2, KRT40, FAIM, DFFA,
SLC9C2, MAPK12, C4BPB, MNS1, RAET1L, OR4S2, ZDHHC4, SMIM19, LPIN1, EMC2, PCDHB6, BIVM, ZNF426, OR6B3, PTGR2, SEPTIN3, METTL2A, TMSB4X, OR10P1

Gene list: SF126
Link: https://depmap.org/portal/cell_line/ACH-000609
